# purine-containing compound biosynthetic process

Organism: Aspergillus nidulans FGSC A4
Source: Gene Ontology annotations
Aspect: biological process
Evidence codes: IEA electronic annotation

The chemical reactions and pathways resulting in the formation of a purine-containing compound, i.e. any compound that contains purine or a formal derivative thereof.

Genes annotated directly (1):
- ANIA_02272 (adenosine kinase): involved in, IEA

Further genes annotated to more specific terms (87):
ANIA_11444, ANIA_10298, ANIA_01524, ANIA_11565, ANIA_07666, ANIA_08121, adB, ANIA_04464, ANIA_01965, ANIA_10476, ANIA_10626, ANIA_10047, BNA1, AN4914, ANIA_10753, ANIA_02494, ANIA_06993, ANIA_11303, atp4, ANIA_05492, ANIA_06708, ANIA_03431, ANIA_08837, ANIA_11543, ANIA_09083,
ANIA_00495, ANIA_04591, ANIA_06711, ANIA_10196, ANIA_02436, ANIA_10032, ANIA_09446, cyaA, ANIA_02473, ANIA_04830, ANIA_01523, gua1, ANIA_03626, ANIA_00252, ANIA_00662, ANIA_11040, atp8, ANID_20010, ANIA_06126, ANIA_11033, ANIA_01271, facA, ANIA_04739, swoH, pdx1,
adk1, ANIA_10188, bna5-2, isn1, ANIA_05162, ANIA_08443, atp9, ANIA_00943, ANIA_06824, ANIA_01694, ade13, ANIA_04439, ANIA_11499, ANIA_02315, ANID_20017, ANIA_03169, ANIA_04305, ANIA_02762, ANIA_01745, bna5-1, ANIA_00259, ANIA_04927, ANIA_09116, ANIA_11238, ANIA_01767,
ANID_20004, ANIA_09403, ANIA_10837, ANIA_06287, ANIA_08203, ade1, ANIA_08872, bna4, ANIA_07754, ANIA_06490, ANIA_06631, aah1

Identifier: GO:0072522
Synonyms: purine and derivative biosynthetic process; purine-containing compound anabolism; purine-containing compound biosynthesis; purine-containing compound formation; purine-containing compound synthesis
Parent terms: is a biosynthetic process; is a purine-containing compound metabolic process
Child terms with annotated genes: purine nucleotide biosynthetic process (60); purine nucleobase biosynthetic process (9); coenzyme A biosynthetic process (11); purine nucleoside biosynthetic process (6); purine-containing compound salvage (12); acyl-CoA biosynthetic process (9)
